melanocyte differentiation
Rattus norvegicus, Gene Ontology annotations

The process in which a relatively unspecialized cell acquires specialized features of a melanocyte.

Identifier: GO:0030318
Synonyms: melanocyte cell differentiation; melanophore differentiation
Parent terms: is a pigment cell differentiation
Aspect: biological process
Evidence codes: IBA biological aspect of ancestor; IDA direct assay; ISO sequence orthology; ISS sequence or structural similarity

Genes annotated directly (6):
- Ednrb (endothelin receptor type B): acts upstream of or within, ISO | involved in, IDA PMID:11709437
- Mreg (melanoregulin): acts upstream of or within, ISO | involved in, IBA
- Lrmda (leucine rich melanocyte differentiation associated): involved in, IBA; ISO
- Kit (KIT proto-oncogene receptor tyrosine kinase): involved in, ISO
- Tyrp1 (tyrosinase-related protein 1): acts upstream of or within, ISO | involved in, IBA
- Mitf (melanocyte inducing transcription factor): acts upstream of or within, ISO | involved in, IBA

Genes annotated directly: acts upstream of or within, ISO (10):
- Sox10 (SRY-box transcription factor 10)
- Hps4 (HPS4, biogenesis of lysosomal organelles complex 3 subunit 2)
- Bcl2 (BCL2, apoptosis regulator)
- Edn3 (endothelin 3)
- Rab27a (RAB27A, member RAS oncogene family)
- Gli3 (GLI family zinc finger 3)
- Mlph (melanophilin)
- Hps1 (HPS1, biogenesis of lysosomal organelles complex 3 subunit 1)
- Oca2 (OCA2 melanosomal transmembrane protein)
- Myo5a (myosin VA)

Genes annotated directly: involved in, ISS; ISO (4):
Cited1, Enpp1, Mef2c, Olr59
